Organism: Mus musculus
Source: RegNetwork

Targets (7):
Atf3 Ccnd1 Hdac1 Hdac3 Kat2b Myl1 Myl4

Regulator: Klf6 (Kruppel-like transcription factor 6)
